lysosomal protein catabolic process
Caenorhabditis elegans, Gene Ontology annotations

Any cellular protein catabolic process that takes place in a lysosome.

Identifier: GO:1905146
Synonyms: cellular protein breakdown in lysosome; cellular protein catabolic process in lysosome; cellular protein catabolism in lysosome; cellular protein degradation in lysosome; lysosomal protein catabolism; lysosomal protein degradation
Parent terms: is a protein catabolic process in the vacuole
Aspect: biological process
Evidence codes: IMP mutant phenotype

Genes annotated directly (1):
- cup-16 (uncharacterized protein): involved in, IMP (occurs in coelomocyte) PMID:28122949
